Organism: Mus musculus
Source: miEAA, miRTarBase mature

microRNAs (2):
mmu-miR-181a-5p, mmu-miR-362-5p

microRNA set: Cenpb
